GO term: positive regulation of testosterone secretion
Species: Rattus norvegicus
Database: Gene Ontology annotations
Description: Any process that activates or increases the frequency, rate or extent of testosterone secretion.
Identifier: GO:2000845
Parent terms: is a positive regulation of lipid transport; is a positive regulation of hormone secretion; is a regulation of testosterone secretion
Regulates: positively regulates testosterone secretion
Aspect: biological process
Evidence codes: IDA direct assay; IMP mutant phenotype; ISO sequence orthology

Genes annotated directly (4):
- Myb (MYB proto-oncogene, transcription factor): involved in, IMP PMID:15224149
- Nmb (neuromedin B): involved in, ISO
- Nucb2 (nucleobindin 2): involved in, IDA PMID:22334726
- Tmf1 (TATA element modulatory factor 1): acts upstream of or within, ISO
